hsa-miR-143
Homo sapiens, Harmonizome dataset TargetScan Predicted Conserved microRNA Targets

Link: http://www.targetscan.org/cgi-bin/targetscan/vert_70/targetscan.cgi?mirg=hsa-miR-143
Set type: microRNA
Association: target gene-microRNA associations predicted using conserved miRNA seed sequences
Measurement: association by computational motif search

Genes (404):
FGF9, UBE2E3, ETV6, FOSL2, GOLM1, ABL2, ATP10A, MEDAG, EARS2, ATP11C, IGFBP5, AHCYL1, DIP2B, ITM2B, SLC39A11, SLC25A15, ZNF182, SRSF11, MYO3A, TET1, HK2, FAR1, NPR3, CACNA1A, PAN3,
SECISBP2L, AKAP6, EPM2AIP1, ZNF583, ASAP3, NSD2, PSME4, ATG2B, ZSCAN20, GIGYF2, NRSN1, MOGS, ATP6V1A, LMO4, PCMT1, DQX1, MIX23, SIX4, GLI3, SFMBT2, MSI2, NECAP1, RSRC2, ELK4, DENND1B,
GDF10, MAB21L1, WWC3, HTR7, MAPK7, UBE2E1, MCF2, CRELD1, MAP3K7, TSC22D3, ARHGAP26, XK, PHF6, NCOA7, RBM24, TARDBP, TNS3, ABCC4, CRLF3, ARID3B, NCBP1, GNS, RNF6, FADS6, VAPB,
ADD3, KLF5, SCAMP4, OTUD4, CALM1, KIF3B, BRD2, STXBP1, CAPRIN1, TTPA, ITGA6, KCND1, ATP10B, PTPN11, GABARAPL1, LARP4, NFATC1, HTR2C, CHST10, SRGAP2, RGSL1, TAOK2, GARIN1B, MLLT3, USP45,
MIP, DCAKD, GFPT2, EFS, SP7, GXYLT1, COL1A1, ZNF236, SINHCAF, PRPF19, ZNF526, GID8, TMEM121, CSNK1G3, ZBED5, DOCK2, ERBB3, ERAP1, FXYD3, MYO6, HABP2, FAM111A, SMNDC1, CREBL2, TCF20,
SELENOI, STAC, ARL15, KRAS, FRS2, SCAF8, EPG5, AP2B1, SERPINE1, EGLN1, HHLA2, TM2D2, TRAPPC8, PC, KLC2, CCDC149, STRN3, ENSA, SLC35F1, NUAK2, AFF1, MYBL2, NEXMIF, TSHR, PLAU,
ZDHHC2, TMEM167B, EPB41L5, SYT3, ZBTB44, DAPK1, ANKRD12, A1CF, SVIL, NRAS, UPF1, DNAJC3, REEP3, ZC4H2, MFAP3, MAP1B, MIPOL1, FMN1, ASH1L, PDIA6, ABHD17B, ALS2, SVEP1, RPS6KL1, ZHX3,
SLC35A4, FAM117A, PRKCE, SSH2, TUB, MEGF9, BCORL1, COL5A3, XPO5, NAP1L4, PLEKHG2, TMEM132B, CALN1, MARCHF3, VAMP7, BBS9, KRT80, MAF, TMEM135, GCNT1, SIDT1, CCN2, TNP1, LIMK2, PDPR,
NFIC, CD44, TPM3, ARPC4-TTLL3, AFAP1L2, PUS10, ERCC6, KANK4, ADCYAP1R1, TAPBP, SCGB1A1, LBH, TMEM41B, MARCKS, COL5A1, CACNA1C, SLC7A11, OSER1, MEX3C, KAT7, ZNF148, PHTF2, LIFR, MSR1, CNNM3,
GSR, KLLN, ITGB8, WNT5B, PATJ, MRTFB, HOXA7, ARHGEF40, GRIPAP1, UNC5A, PLEKHO2, LIMK1, SLC39A10, UBALD2, NDFIP1, MOSPD1, SLC30A8, STMN3, RMND5A, FBXO46, DLG3, TPM4, FUT4, SLU7, SAMD8,
MBOAT2, SCN2B, PGK1, PDGFRA, CPEB2, SLC25A25, KCNH8, SRCIN1, SDC3, PSD3, VPS37A, IGF2R, CACHD1, RTL9, SLC16A2, HIPK2, AP3M1, DTNB, TRPS1, SLC5A12, CPLX2, TOB2, CREBZF, NOVA1, PPM1E,
MTPN, CCDC184, FNDC3B, MSL1, ARK2C, TMEM178B, PPP2R3A, RASAL2, CPD, FAM91A1, DCLK1, RER1, LPAR2, TMOD2, EXTL3, TLK2, NLRP1, TRAM2, SACK1F, POU2F1, PPP2R2A, EMP1, SOBP, HDAC7, HSPB7,
TSKU, TRPC5, FGF1, PPT2, KIF1B, CTC1, QKI, SLC28A3, SMARCD2, LOXL4, TANC2, KMT2D, CACNA1E, ENPP1, SEZ6L, GPR180, PTGS2, ARHGEF1, MDGA1, BBC3, ADD2, MAPK1, GFOD2, KPNA1, NRSN2,
WSCD1, ATOH8, TTYH3, PHLDB1, TOR1AIP2, RASSF6, YIF1B, IQSEC1, DELE1, FNDC5, TXLNB, USP46, CNNM1, LRRC8B, ESRRG, GRHL2, LARP1, COL5A2, MARK2, SLC38A2, CDH5, SPRY3, RARG, CBX5, KCNJ10,
SOX6, TET2, PLEKHM3, MPPED1, SLCO2A1, COX18, SLC22A3, PTBP3, AMOTL1, BSN, TENT4B, CASK, RLIM, LASP1, KCMF1, EPB41, ZNF618, CREB5, KCNK10, RALGPS1, RICTOR, DGKB, BCL2, DIXDC1, PTPN14,
LSAMP, PLXNA4, SEC14L5, CTNND1, IGF1R, TNRC6C, ZNF275, ABHD2, EEF2K, AMER1, VASH1, C1orf115, ST8SIA4, KCNC1, SV2B, TSPAN14, DDAH1, DCX, CBL, AMMECR1, SH3PXD2A, PLAGL2, SESTD1, INO80D, SMAD3,
UCK2, AKAP13, ANKRD33B, KLF13
